Organism: Homo sapiens
Source: Enrichr library Azimuth 2023
Set type: marker genes of a cell type
Resource: https://azimuth.hubmapconsortium.org/

Genes (9):
- MALAT1 (metastasis associated lung adenocarcinoma transcript 1)
- CCSER1 (coiled-coil serine rich protein 1)
- HLA-DPA1 (major histocompatibility complex, class II, DP alpha 1)
- HLA-DRB1 (major histocompatibility complex, class II, DR beta 1)
- HLA-DPB1 (major histocompatibility complex, class II, DP beta 1)
- F13A1 (coagulation factor XIII A chain)
- VCAN (versican)
- CLNK (cytokine dependent hematopoietic cell linker)
- HLA-DRA (major histocompatibility complex, class II, DR alpha)

Set: Fetal Development-L2-Lung-Myeloid Cells
